microRNA set: chr6 51858217 51858931
Species: Sus scrofa
Database: miEAA, miRBase Cluster precursor

microRNAs (3):
- ssc-let-7e
- ssc-mir-125a
- ssc-mir-99b
